Organism: Homo sapiens
Source: ChEA3 tissue library, skin
Content: genes co-expressed with the factor in samples of this tissue

Co-expressed genes (300):
ID4, PDCD4, NMNAT3, OTUD1, BCL11B, PCMTD1, RAB14, HIPK1, CLDN8, ZNF273, RAB6A, KLF5, AADACL2, SH3BP2, NPY1R, MAF, GATM, CD1A, PPP4R3A, AXIN2, OTUD7A, NEBL, SIAH1, CLEC2A, CD9,
MKRN1, BTC, NAB1, RNF149, LRRC1, NPTN, FOXQ1, TUFT1, MAP4K5, PHYHIPL, AC025335.1, P2RY1, PPP1R14C, CPEB2, TET3, CCDC152, TFAP2C, GCH1, PPP1R2, RP11-569G9.7, TPRG1, XK, MPP7, CLCN3, YTHDC1,
ITM2B, MAFB, CLINT1, CH507-9B2.9, BCL6, FBXW7, GRHL2, GIPC2, PLEKHF2, HECA, TSPAN13, VPS36, RMND5A, EPPK1, KRT77, STK24, RP11-35D5.4, NAP1L2, TUSC1, ARHGEF35, TNFRSF19, H3-3A, SLC19A2, ETV3, ENDOU,
DLG2, TMPRSS11GP, CLPX, GLTP, RAB1A, RERGL, PANK1, CTNNBIP1, YPEL2, ANKRD46, FAM135A, EGLN1, TANC1, SLC22A5, AFF1, SPRY1, TRA2A, DLG5, SLC28A3, RAB3D, HAL, KMT2E, CD1E, MYLK4, SLC22A3,
NECTIN4, LSM14A, POLR2M, KIF21A, LDLRAD3, BPIFC, PCDHB4, GRIP1, AFTPH, CPEB3, RALA, ZC2HC1A, P2RY14, PLEKHA1, MRFAP1L1, BMP7, PREPL, RETREG1, ANGPTL5, SH3D19, CDC37L1, CA13, BTBD16, N4BP2L1, KLRF2,
YTHDF2, NDFIP2, EGR3, ZBTB18, PERP, SRSF2, GLCCI1, IL33, LRIT2, GAN, RTN1, MAL2, L3MBTL4, LONRF1, CCL15-CCL14, PARD6G, RAB40B, LRATD1, SPAG16, NHLH2, UBE4B, MAP3K1, C11orf71, SLC15A1, PPP6C,
TRIT1, PRRC1, LCE5A, UNC5CL, YTHDF1, FGFR2, GJA1, SHTN1, PPM1B, MYB, DAPL1, ZFAND6, HOMER2, CCL14, ZNF711, CTD-2287O16.1, TNFRSF13C, GPBP1L1, ZBTB43, AQP3, PROM2, REEP1, ITM2A, SLC49A4, CHPT1,
FEM1B, AUTS2, ANO1, LGALSL, KIF13A, TSPAN8, USP6, TMEM168, OR7E28P, ANKRD62P1, H3-3B, IKZF5, GNAI1, CNTNAP3B, C5orf46, CNOT6, MMD, NFIA, MEAF6, RAB10, TTC32, FOSL2, GABARAPL2, WIF1, ACADL,
PSMD5, MBTD1, CLDND1, TMEM9B, PPP3CB, GATA3, NIPAL1, UBE2E2, BCL11A, ARGLU1, NDUFA5, MTMR11, CCDC6, RAB11A, KDM2B, GCA, RAI2, CYP4X1, GALNT1, SH3RF2, PPM1L, SULT1E1, NCCRP1, FAM153A, CLEC5A,
CDX4, PTGDR, ARAP2, PLA2G4D, LAPTM4A, RNF11, RORA, SMIM13, MAT2B, SRRM1, GAS1, SS18L1, ABLIM1, IQANK1, XG, ZC3H11A, MYO6, IL20RA, NUDT4, TTC22, LMBRD1, SMIM14, DOCK9, OARD1, NMU,
HOPX, CAPZA3, ARHGAP12, SMNDC1, CNTD1, NFIB, PIK3C2B, MTND5P26, ZRANB2, CMPK1, RPL23, GAL3ST4, TOB2, CDC42SE2, CLDN16, HOOK1, ELMOD1, CSTA, CMIP, KL, RIOX2, MPZL3, MTATP6P26, ITPRID2, CUL4A,
MBNL2, PCDHB14, CDC50B, ATP1B1, GSTA4, CPE, AP1AR, IL22RA2, TFAP2A, HEY2, PROS1, ELOVL7, GTF2IP1, CTD-2290C23.1, SASH1, FAM13C, DEFB1, RTN3, NHLRC3, MIR1199, FBXO3, KLF8, FAM153B, WNT16, LEPR

Transcription factor: KLF11 (KLF transcription factor 11)
